# ZNF543 (zinc finger protein 543)

Organism: Homo sapiens
Source: ChEA3 tissue library, ovary
Content: genes co-expressed with the factor in samples of this tissue

Co-expressed genes (300):
PLCG2, ZNF322, ZNF808, SP3, ZNF91, DDX6, FEM1B, BIRC6, ZNF525, ZNF800, SMAD2, ZNF148, CREB1, ZNF606, NCKAP1, ZNF845, RAB22A, PHIP, ADD3, AHNAK, ZBTB44, ARHGAP5, UHMK1, ZNF528, RIF1,
ZBTB41, ZFX, ZNF451, ZMYM4, XPO1, SLC30A6, SPAST, MGA, WASL, PCMTD2, ZNF701, ALG10B, CTD-2245F17.3, ANKIB1, ZNF816, ZNF772, MOB1A, CFAP97, SLC5A3, CTNNB1, HIPK3, PIAS2, SF3B1, AFTPH, ZNF146,
SETX, PPP1R9A, PATJ, RLIM, BMPR1A, UBR2, ZNF680, RO60, VCPIP1, DMXL1, PLLP, CAND1, ZBED6, ZNF304, ZNF292, ATP6V1A, RICTOR, GLRX5, MORC3, RIMBP3C, RLF, ZNF518A, LPP, ARHGEF12, TBL1XR1,
MAN1A2, ZBTB10, FZD3, ZMYM2, H1-2, GOLM2, ZNF260, PPP4R2, H2BC4, FHIP2A, REST, FGD4, ZNF33A, ARL5A, FNIP1, INO80D, IQGAP1, PTAR1, ZDHHC20, PDIK1L, ZNF649, LIN7C, KIAA0232, PCMTD1, DENND1B,
DNAJC10, MFN1, ZNF107, ZNF354B, SCAI, EDEM3, BMPR2, ZNF880, TMEM260, TNKS, ZNF644, ZNF254, ZNF160, ZNF681, AHR, PPEF2, MBOAT1, ZNF529, STON2, TIA1, BNIP3P8, AVL9, KANSL1L, FAM20B, THUMPD1,
SAMD9, ZYG11B, CTD-2666L21.1, SLC35A5, CUL5, MIB1, DIPK2A, GTF2I, SERP1, MKLN1, ZNF548, KRIT1, ZNF730, SUCO, SFT2D2, FBXL4, ZNF250, ZNF24, TAOK1, PBRM1, LMBR1, ZFYVE9, MAP3K2, KDM6A, FAM8A1,
BNIP3P40, ZNF770, ZNF268, CD46, UBN2, PIGN, TMEM106B, BNIP3P26, MEX3C, FNBP1L, SACK1A, TC2N, HNRNPLL, ZNF737, GABPA, SKIL, USP34, RMND5A, PDS5A, DPY19L4, HAPSTR1, ZNF329, WDFY1, DENND11, NRSN1,
PTPN14, NR1D2, SPG11, RBBP4, MINDY2, VN1R85P, ZMYM1, FRS2, PRKCI, ADAM10, ZC3H11A, ZNF43, SH3YL1, CEP97, PCYOX1, ATM, OSBPL8, ZNF93, XIAP, ATL2, ZNF626, CLOCK, COP1, ZNF664, DSG2,
PREPL, PURB, STAG2, PHC3, MAP9, EIF2AK2, STK38L, WAPL, H2BC5, POLR2M, POU2F1, CEP68, MAP3K1, TRAPPC8, VPS13C, SOCS6, OXR1, CAPN7, ZNF37A, PPP4R3B, FBXL3, AC003989.3, SLC30A9, MSL2, APPL1,
NPAT, EXOC4, SCAF8, KLHL24, PAWR, PPM1A, ACAP2, ELF2, AP000769.1, PIK3C2A, CANX, HBP1, HSPE1P11, CMTM6, TRUB1, SCAMP1, ZSCAN18, SPIN1, ZNF283, ZNF460, HSPE1P13, CPNE3, CGGBP1, EPC1, MON2,
FAABTP, H3C2, EFCAB14, DYRK2, PCNP, RP11-225N10.3, ICE1, MTND2P2, ZNF610, SESN3, H1-3, PNRC1, RP11-201O14.1, CASD1, LCA5, H2BC8, TM9SF2, ZNF678, RBM12B, ZNF14, KCTD12, IRF2BP2, ATRN, PYURF, H2BC12,
ZFYVE16, STEAP2, LIFR, KIDINS220, ERBB4, PIK3CA, ARHGAP12, LMAN1, VMA21, ESR1, SEPTIN2, HEATR5A, ZBTB11, ARFGEF2, NHLRC2, NDUFS1, PEX13, ZBTB1, PEX1, ZNF264, RP11-255H23.5, PLXDC2, H1-4, ZNF709, ZFP62
